Organism: Caenorhabditis elegans
Source: Alliance of Genome Resources curated wild-type expression

Genes expressed here (35):
- ace-2 (Carboxylic ester hydrolase): (Nematoda Life Stage, in situ reporter) PMID:26705699
- acr-2 (Acetylcholine receptor subunit beta-type acr-2): (Nematoda Life Stage, in situ reporter) PMID:33378642
- bnc-1 (Basonuclin zinc finger protein homolog): (adult Ce, expression assay) PMID:28677525; (larva Ce, expression assay) PMID:28677525
- ceh-100 (Homeobox domain-containing protein): (L4 larva Ce, expression assay) PMID:32814896
- ceh-13 (Homeobox protein ceh-13): (L4 larva Ce, in situ reporter) PMID:32814896
- ceh-18 (Homeobox protein ceh-18;POU domain protein): (L4 larva Ce, in situ reporter) PMID:32814896
- ceh-20 (Homeobox protein ceh-20): (L4 larva Ce, expression assay) PMID:32814896
- ceh-21 (Homeobox protein ceh-21): (L4 larva Ce, in situ reporter) PMID:32814896
- ceh-30 (Homeobox protein ceh-30): (L4 larva Ce, in situ reporter) PMID:32814896
- ceh-38 (Homeobox protein ceh-38;One cut domain family member): (L4 larva Ce, in situ reporter) PMID:32814896
- ceh-39 (Homeobox protein ceh-39): (L4 larva Ce, in situ reporter) PMID:32814896
- ceh-41 (Homeobox domain-containing protein): (L4 larva Ce, in situ reporter) PMID:32814896
- ceh-44 (Homeobox protein cut-like ceh-44): (L4 larva Ce, expression assay) PMID:32814896
- ceh-48 (One cut domain family member): (L4 larva Ce, in situ reporter) PMID:32814896
- ceh-58 (Homeobox domain-containing protein): (L4 larva Ce, expression assay) PMID:32814896
- ceh-74 (Homeobox domain-containing protein): (L4 larva Ce, in situ reporter) PMID:32814896
- ceh-82 (Homeobox domain-containing protein): (L4 larva Ce, in situ reporter) PMID:32814896
- ceh-88 (Homeobox domain-containing protein): (L4 larva Ce, in situ reporter) PMID:32814896
- ceh-89 (Homeodomain-only protein): (L4 larva Ce, expression assay) PMID:32814896
- cfi-1 (AT-rich interactive domain-containing protein cfi-1): (larva Ce, in situ reporter) PMID:28677525; (adult Ce, in situ reporter) PMID:28677525
- cho-1 (High-affinity choline transporter 1): (Nematoda Life Stage, in situ reporter) PMID:26705699
- dbl-1 (Protein dbl-1): (Nematoda Life Stage, in situ reporter) PMID:9847238
- del-1 (Amiloride-sensitive sodium channel subunit alpha;Degenerin del-1): (L4 larva Ce, in situ reporter) PMID:28677525; (adult Ce, in situ reporter) PMID:28677525; 2 more
- exc-7 (RRM domain-containing protein): (newly molted young adult hermaphrodite Ce, expression assay) PMID:32550450; (Nematoda Life Stage, immunohistochemistry) PMID:10403820
- lin-39 (Homeobox protein lin-39): (L4 larva Ce, in situ reporter) PMID:32814896; (Nematoda Life Stage, in situ reporter) PMID:35226663; 1 more
- lin-41 (Protein lin-41): (Nematoda Life Stage, expression assay) PMID:35622497
- mab-5 (Homeobox protein mab-5): (L4 larva Ce, in situ reporter) PMID:32814896
- nsy-7 (Transcription factor nsy-7): (L4 larva Ce, in situ reporter) PMID:32814896
- pag-3 (Zinc finger protein GFI1 homolog pag-3): (Nematoda Life Stage, immunohistochemistry) PMID:11923211; (Nematoda Life Stage, in situ reporter) PMID:9169852
- unc-17 (Vesicular acetylcholine transporter unc-17): (Nematoda Life Stage, in situ reporter) PMID:26705699
- unc-3 (Transcription factor unc-3): (Nematoda Life Stage, expression assay) PMID:31902393
- unc-4 (Homeobox protein unc-4): (L4 larva Ce, expression assay) PMID:32814896
- unc-6 (Netrin unc-6): (Nematoda Life Stage, in situ reporter) PMID:8562088
- unc-62 (Homeobox protein unc-62): (L4 larva Ce, in situ reporter) PMID:32814896
- zfh-2 (Zinc Finger and Homeobox;Zinc finger homeobox protein 4;Zinc finger protein): (L4 larva Ce, expression assay) PMID:32814896

Structure: VA4
Ventral cord motor neuron, innervates ventral body muscles
Identifier: WBbt:0004866
Parent terms: is a ventral cord neuron; is a VA neuron
